Set: PMC4682386-pone.0143496.s006.xlsx-Gene lists-Targetted Only By Up Regulated miRNAs
Species: Homo sapiens
Database: Enrichr library Rummagene signatures
Study: PMC4682386
Set type: gene sets mined from supplementary tables of open-access papers
Resource: https://rummagene.com/

Labelled up (369):
A4GNT, ACER3, ACRV1, ACVR1B, ADAM11, AHSG, AK2, AKT3, AMMECR1L, ANKHD1, ANKHD1-EIF4EBP3, ANKRD13A, AP1S1, APTX, ARGLU1, ARHGEF12, ARHGEF26, ARPC5, ARPC5L, ARRB1, ASB6, ASCL1, ATP1B1, ATP8A1, B4GALT5,
BAG5, BATF3, BCL9, BIN1, BLOC1S1, BRSK2, BRWD3, BTG1, CA7, CACNG3, CADM3, CALCR, CALU, CAMK2N1, CAMTA2, CAPN1, CARMIL1, CASP7, CATSPERG, CAV3, CAVIN4, CCN1, CCNJL, CCNT2, CCR3,
CD207, CDC14A, CDX2, CEBPD, CENPB, CENPV, CEPT1, CERK, CHD7, CHD9, CIAO2A, CISH, CLIP2, CNKSR2, CNOT7, COPS7B, CPEB1, CPZ, CRACDL, CRIM1, CSF1R, CSNK1A1, CYRIB, CYTH3, DAW1,
DCAF10, DDIT4, DESI1, DEUP1, DGKE, DLGAP2, DNAJB5, DNAJC27, DNM3, DPM2, DPP10, DPY30, EDNRA, EIF4EBP2, EIF4EBP3, EIF4G3, ELAVL4, ELOVL6, EMILIN3, EMX2, ENO1, EP300, EPB41L2, EPC1, ERBB3,
ERI2, ESR1, ETV1, EXOC5, EZH1, FAM117A, FAM89B, FANCA, FBRS, FBXL19, FBXO28, FBXO46, FBXW7, FKBP1B, FMNL2, FNBP4, FRAT2, FTL, FUT9, GABBR2, GALNT3, GATM, GDE1, GHRHR, GJA5,
GPR107, GRM5, H2AX, H3-3A, H3-5, HAND1, HELLS, HERPUD2, HNF1B, HNRNPA3, HNRNPR, HOMER1, HOXA4, HOXD8, ICOSLG, IFT20, IKZF4, IL13RA1, IL31, INO80E, IPO7, IRF1, IRF5, ISL1, ISL2,
ITGA10, ITGB3BP, KAT5, KAT6B, KAT7, KATNBL1, KCNE3, KCNE5, KCNK10, KDM3A, KDM4C, KDM6B, KHNYN, KIAA0040, KIRREL3, KLHDC10, KLHL15, LAS1L, LGALS1, LIN7C, LRCH1, LRMDA, LRP5, LRRC73, LTB4R,
LZIC, MACROD2, MAGI2, MALL, MAP3K12, MAPK1, MAPK10, MAPK14, MAT2A, MAX, MECOM, MECP2, MED6, MEIS2, MFGE8, MICOS13, MOCS1, MON2, MPZL3, MSL2, MTHFD2, MTHFR, MTMR2, MYCBP, NAA10,
NAA20, NAA25, NCBP3, NCKAP5, NCMAP, NCOA1, NECAP1, NET1, NETO2, NFYA, NHP2, NPAS3, NPNT, NRXN1, NTRK2, NUDT4, NUS1, NXPH2, NXT2, NYAP2, ODF1, OGN, OSM, PALD1, PALM,
PCGF5, PCNP, PDAP1, PDIK1L, PDS5A, PDSS1, PFDN6, PHF13, PHF8, PIP4P2, PLAGL2, PLBD2, PLCXD3, POGK, POU2F3, POU3F1, POU5F1, POU5F1B, PPM1K, PPM1L, PPP1R15B, PRELP, PRKAA2, PRKAR2A, PROX1,
PRPF38A, PRPF38B, PSD3, PTEN, PTGS1, PWWP3B, PYGO2, RAB11B, RAB3C, RAP2B, RAPGEFL1, RASA1, RASL10B, RBM15, RCC2, RFXANK, RGP1, RGS14, RGS2, RGS7BP, RIC8B, RIMS4, RMDN3, RNF141, RNF150,
RNF215, RPL14, RPRM, RPS3, RPS9, RSBN1, SAMD12, SATB2, SCAMP1, SCYL3, SEPHS1, SH2D1B, SIRT1, SLC16A14, SLC16A2, SLC2A1, SLC35E4, SLC48A1, SLC6A1, SLC6A17, SLC7A2, SLC7A7, SMAP1, SMARCA2, SMLR1,
SNAI1, SNAP91, SNIP1, SNRK, SPTSSA, SREK1IP1, SRSF10, STAG2, STK26, STK39, STOX2, STUM, STX4, SUCNR1, SV2A, SYNE1, TACR3, TAGLN, TESK2, TGFBR1, TGM6, THAP1, THSD7A, TIAM1, TMED4,
TMEM164, TMEM229B, TMOD3, TMPRSS11A, TNFRSF1B, TNFSF15, TNKS2, TP53, TRIB2, TRPM7, TRUB1, TUB, TYRO3, UBE2G1, UGCG, ULK2, UNC79, UNK, USP8, USPL1, VASP, VSNL1, WAPL, WARS2, WASF1,
WDR82, WDTC1, WNT10B, WRNIP1, WWC1, WWC2, YBX1, YWHAZ, ZBTB39, ZCCHC14, ZDHHC16, ZMPSTE24, ZMYM4, ZNF106, ZNF609, ZNF618, ZNF654, ZNF740, ZNHIT6
